Organism: Rattus norvegicus
Source: Gene Ontology annotations
Aspect: biological process
Evidence codes: IBA biological aspect of ancestor; IDA direct assay; ISO sequence orthology; ISS sequence or structural similarity; TAS traceable author statement

Genes annotated directly (8):
- LOC102551071 (myosin light polypeptide 6-like): involved in, TAS PMID:2304459
- Myh6 (myosin heavy chain 6): involved in, ISO
- Myh7 (myosin heavy chain 7): involved in, IBA; ISO
- Myh8 (myosin heavy chain 8): involved in, ISO
- Myl6 (myosin light chain 6): involved in, TAS PMID:2304459
- Myl6l2 (myosin light chain 6 like 2): involved in, TAS PMID:2304459
- Tnnt2 (troponin T2, cardiac type): involved in, ISS; ISO
- Tpm1 (tropomyosin 1): involved in, IDA PMID:11136687

GO term: muscle filament sliding
The sliding of actin thin filaments and myosin thick filaments past each other in muscle contraction. This involves a process of interaction of myosin located on a thick filament with actin located on a thin filament. During this process ATP is split and forces are generated.
Identifier: GO:0030049
Parent terms: is a actin-myosin filament sliding; part of muscle contraction
